# Sphinganine

Organism: Homo sapiens
Source: Harmonizome dataset MW Enzyme Metabolite Associations
Set type: metabolite
Association: protein-metabolite associations from low-throughput or high-throughput metabolomics studies
Measurement: association by data aggregation

A 2-aminooctadecane-1,3-diol having (2S,3R)-configuration. (Chemical Entities of Biological Interest Ontology, CHEBI_16566)

Genes (16):
ACER3, ASAH1, ASAH2, CERS2, CERS3, CERS5, CERS6, GDF1, KDSR, PLPP1, PLPP2, PLPP3, SGPP1, SGPP2, SPHK1, SPHK2

Link: https://www.kegg.jp/entry/C00836
